Transcription factor: HMG20B (high mobility group 20B)
Species: Homo sapiens
Database: ChEA3 tissue library, ovary
Content: genes co-expressed with the factor in samples of this tissue

Co-expressed genes (300):
MFSD12, CA9, MYDGF, ALPI, FLYWCH2, PDXP, CT83, MSH5-SAPCD1, SMOC1, FSTL3, RASD2, PRTN3, PODXL2, CCDC85B, RCCD1, BASP1, BSG, ACADVL, RP11-80H5.5, VKORC1, HPCAL1, C11orf91, GLP2R, TLX3, ADAMTSL4,
RP11-977G19.10, BEGAIN, ANTKMT, OSBPL5, GALNT2, ENDOG, ZNRF2P1, CD320, MXD3, MAGEB2, PDF, ASPHD1, HR, MACROD1, MAPK4, CPS1, MYPN, TEKTIP1, PGP, DYNC2I2, SEMA3B, FAAHP1, RP11-5A19.5, KYAT1, FOXC2,
RAET1G, CRTAP, NT5C, SF3A2, PITX3, AC005559.3, FAM229A, EIF5A, CDT1, C1QTNF6, SIRT6, HTRA2, RRM1, DOT1L, TMEM89, OXCT2, CKB, GAL, RPS15, DOHH, CLPP, TP53I13, CSNK1G2, PAQR4, PPDPFL,
SPDYC, TRAP1, PAXX, SIGMAR1, CBARP, GATA2, ATP5F1D, PPP1R35, PKMYT1, IMPA2, CDA, RP1-85D24.1, PITX1, ABHD17A, ANKRD9, CD55, LAMC3, POLD2, TROAP, HOXC11, C1QBP, CTD-2139B15.1, STUB1, C11orf86, DAZAP1,
SLC16A3, TLE6, HCN2, EPOP, GSG1L2, CHCHD10, MZT2B, CSPG4, TUFM, SERPINB6, ATAD3A, CNFN, FANCA, AFG2B, TSR3, HAPLN2, SSTR1, SAC3D1, OSBP2, UFSP1, TKT, SMIM45, SPINK6, SSBP4, ANKRD13B,
DUS1L, MPG, TEX46, TIMP4, NICOL1, B3GAT3, CGA, HAGHL, PIEZO1, SRP9P1, PTBP1, RP11-274B21.3, RP11-156P1.2, LRFN4, RNF126, RAET1E, KB-1027C11.4, BMP2, SAPCD2, TEDC2, PRR25, C1QL1, ADARB1, MRPL23, SRM,
RP11-2C24.5, CFD, SNAI1P1, SSU72P6, LRRC26, HES4, RP11-10I6.2, SENP3, MRPS34, GSC2, NPDC1, ID3, L1CAM, AC007325.4, RP11-216L13.17, EEF2, SH2D2A, NCLN, PGK1, PFN1, ITPKA, NT5M, CISD3, SLC25A35, GAMT,
RP11-573D15.1, MCRIP2, RECQL4, FHOD1, LINC01556, MRPL12, SCAND1, GPX4, RP11-411G2.1, ASMTL, RPL23AP42, PSMC3IP, CTU1, SAP30, GALR2, MCM7, DBIL5P, FXR2, ADM5, GCSH, KRT7, NLE1, CPLX1, PKN3, TBC1D3P5,
METRN, KIF26A, HPDL, ST6GALNAC4, LSM7, CLTB, POLR2E, RP11-178C3.1, RPUSD3, SYDE1, PCSK9, PLP2, NUP210, ISL2, MTARC1, OTUD5, IL20RB, HNRNPAB, ATP6V0C, IFRD2, SLC25A39, PRPS1, GINS2, NANOGP6, SMOX,
TMEM160, BAG1, COMTD1, WNT6, ADAM15, RP11-250H24.2, GAS2L1, FOXF2, SLC22A14, C20orf141, TRIR, PGBDF, RP11-248E9.7, ADAT3, AVPI1, NFKBIL1, MAP2K2, RP11-298A10.2, SLC39A3, VARS1, SLC25A10, RPS2P5, EPHA2, PNPLA2, CDKN2A,
TMUB1, H2AJ, HOXC10, TSPO, WRAP53, SNAPC2, PAGE1, PIN1, TRAIP, ARHGDIA, CHCHD2P4, HOXC13, CTD-2021A8.3, PDHA1, AMH, PRDM12, POLD1, MTA1, PELP1, CRYBB3, KIFC3, BAG6, NOC2L, CTD-2021A8.2, TMEM259,
BBLN, CHRNA10, MRPS25, TGFBR3L, MRPL4, GADD45GIP1, RP11-434D2.10, PUSL1, TNFRSF12A, DHX33, CTD-2165H16.3, MRPS24, METTL26, RPP25, PHKA1, MT-ND4L, MYO19, CTDNEP1, THOP1, CFAP119, NANOS2, ZFP57, ASIC1, GALR3, RP11-779O18.2
